iron-sulfur cluster binding
Xenopus laevis, Gene Ontology annotations

Binding to an iron-sulfur cluster, a combination of iron and sulfur atoms.

Identifier: GO:0051536
Synonyms: Fe/S binding; iron sulfur cluster binding; iron sulphur cluster binding; iron-sulphur cluster binding
Parent terms: is a metal cluster binding
Child terms with annotated genes: 2 iron, 2 sulfur cluster binding (22); 3 iron, 4 sulfur cluster binding (1); 4 iron, 4 sulfur cluster binding (22)
Aspect: molecular function
Evidence codes: IEA electronic annotation; ISS sequence or structural similarity

Genes annotated directly (2):
- nubp1.L (nucleotide binding protein 1 L homeolog): enables, IEA; ISS
- nubp1.S (nucleotide binding protein 1 S homeolog): enables, IEA; ISS

Genes annotated directly: enables, IEA (29):
cdkal1.S sdhb.S nubpl.L fdx1.S rsad2.S ciapin1.L cdk5rap1.L ndufs7.L elp3.L sdhb.L mocs1.L fdx1.L nubp2.L nfu1.S fdx2.L ndufs7.S isca1.L etfdh.L ndufs1.S lias.S ndufs1.L tyw1.S iscu.L aox3.L fdx1l.2.L
rsad1.L iscu.S rsad2.L isca2.L

Further genes annotated to more specific terms (23):
- dph2.L (diphthamide biosynthesis 2 L homeolog)
- rtel1.L (regulator of telomere elongation helicase 1 L homeolog)
- prim2.S (DNA primase subunit 2 S homeolog)
- cisd2.S (CDGSH iron sulfur domain 2 S homeolog)
- XB5992703.S (uncharacterized XB5992703 S homeolog)
- ndufv1.L (NADH:ubiquinone oxidoreductase core subunit V1 L homeolog)
- XB5959486.L (Novel protein containing Rieske [2Fe-2S] domain and Protein of unknown function (DUF455) domains L homeolog)
- cisd1.L (CDGSH iron sulfur domain 1 L homeolog)
- aifm3.L (AIF family member 3 L homeolog)
- cisd2.L (CDGSH iron sulfur domain 2 L homeolog)
- dph1.L (diphthamide biosynthesis 1 L homeolog)
- ndufs8.L (NADH:ubiquinone oxidoreductase core subunit S8 L homeolog)
- rfesd.L (Rieske (Fe-S) domain containing L homeolog)
- cmah.L (cytidine monophospho-N-acetylneuraminic acid hydroxylase L homeolog)
- uqcrfs1.S (ubiquinol-cytochrome c reductase, Rieske iron-sulfur polypeptide 1 S homeolog)
- uqcrfs1.L (ubiquinol-cytochrome c reductase, Rieske iron-sulfur polypeptide 1 L homeolog)
- aifm3.S (AIF family member 3 S homeolog)
- bola2B.L (bolA family member 2B L homeolog)
- cisd1.S (CDGSH iron sulfur domain 1 S homeolog)
- aco2.L (aconitase 2 L homeolog)
- aco2.S (aconitase 2 S homeolog)
- mutyh.L (mutY DNA glycosylase L homeolog)
- XB5992703.L (uncharacterized XB5992703 L homeolog)
